dinoprost tromethamine
Homo sapiens, DSigDB

Evidence: approved drug, PubChem bioassay activity

Targets (3):
- PTGFR (prostaglandin F receptor)
- PTGER2 (prostaglandin E receptor 2)
- SLC5A7 (solute carrier family 5 member 7): IC50 2.7717 uM; IC50 2.94457 uM
